Compound: Sodium 4-phenylbutyrate
Species: Homo sapiens
Database: DSigDB
Evidence: text mining of abstracts

Genes named with it (19):
- ABCA1 (ATP binding cassette subfamily A member 1): PMID 20159858, 21078775, 21762691, 23087442, 23087442, 22556147
- ABCB11 (ATP binding cassette subfamily B member 11): PMID 22464344, 24059459, 22262466, 24530123, 24530123, 25022842
- ACKR5 (atypical chemokine receptor 5): PMID 20817186, 24650493, 23376721, 23376721, 23536633
- APP (amyloid beta precursor protein): PMID 23448463, 20161760, 20161760, 20161760, 24694815, 23208051
- ATF6 (activating transcription factor 6): PMID 23481493, 22548801, 22790388, 24903305, 24903305, 23336977
- ATP8B1 (ATPase phospholipid transporting 8B1): PMID 25022842, 25022842, 19918981, 19918981, 19918981
- BCL2 (BCL2 apoptosis regulator): PMID 24223941, 23403953, 24923653, 21213215, 23415873
- CASP3 (caspase 3): PMID 20225233, 22889983, 23066995, 24506538, 24923653, 23536633
- CEBPZ (CCAAT enhancer binding protein zeta): PMID 22101259, 22889983, 23066995, 24865413, 23364451, 23364451
- ERN1 (endoplasmic reticulum to nucleus signaling 1): PMID 22548801, 24865413, 23812398, 23812398, 23869584, 24366867
- HK1 (hexokinase 1): PMID 22548801, 22864750, 24865413, 21078775, 25020821, 24576409
- HSPA4 (heat shock protein family A (Hsp70) member 4): PMID 22069317, 23063677, 22117067, 20977447, 24567330, 20577655
- HSPA5 (heat shock protein family A (Hsp70) member 5): PMID 23481493, 22101259, 20843623, 24650493, 21468766, 23376721
- INS (insulin): PMID 23274897, 23686371, 21411514, 25010593, 23536633
- KCNJ11 (potassium inwardly rectifying channel subfamily J member 11): PMID 21411514, 21411514, 21411514, 21411514, 20350531
- RNASEH2A (ribonuclease H2 subunit A): PMID 20817186, 22889983, 24610918, 22228718, 22745676
- SP5 (Sp5 transcription factor): PMID 22461427, 22461427, 20463293, 20463293, 23926107
- TNF (tumor necrosis factor): PMID 22790388, 22020984, 24205197, 24205197, 22556147
- XBP1P1 (X-box binding protein 1 pseudogene 1): PMID 24444805, 22893028, 22889983, 22790388, 24042997, 24506538
